# TSSK2 human kinase ARCHS4 coexpression

Organism: Homo sapiens
Source: Enrichr library ARCHS4 Kinases Coexp
Set type: genes whose expression correlates most with the named gene across public RNA-seq samples
Resource: http://amp.pharm.mssm.edu/archs4

Genes (299):
AC004987.9, AC005077.14, AC130709.1, ACKR5, ACSBG2, ACTL7A, ACTL7B, ACTRT2, ADAM6, AGAP13P, AKAP1, AKAP3, AKAP4, AL121578.7, AL356053.1, ALMS1, ANKRD30BP3, ANKRD53, ANTXRL, AP2A1, AXDND1, BOD1L2, BPIFA3, C10orf120, C10orf62,
C11orf42, C16orf78, C16orf82, C20orf141, C20orf173, C21orf140, C22orf46P, C2orf78, C3orf22, CABS1, CABYR, CALR3, CAPZA3, CBY2, CCDC136, CCDC185, CCDC187, CCDC188, CCDC196, CCDC54, CCDC63, CCNY, CDK11A, CFAP144P1, CH507-42P11.2,
CIMAP1D, CLK2P1, CLPB, COX8C, CPAP, CRISP2, CST13P, CTA-246H3.8, CTAGE1, CTB-134H23.2, CTD-2008P7.6, CYP11B1, DBIL5P, DCAF1, DNAJB8, DNAJC4, DRICH1, DUSP21, EIF4BP8, ELOA2, ETNK2, EVX1, EVX2, FAM153A, FAM153B,
FAM186A, FAM187B, FAM217A, FAM238B, FBXO39, FNDC8, FSCB, FUNDC2P2, GARIN1A, GARIN1B, GARIN2, GARIN3, GARIN4, GARIN5B, GARIN6, GGN, GIGYF2, GOLGA2P6, GOLGA6B, GOLGA6C, GOLGA6D, GOLGA6L10, GOLGA6L17P, GOLGA6L2, GOLGA6L22,
GOLGA6L3P, GOLGA6L5P, GOLGA6L6, GOLGA6L7, GOLGA8F, GOLGA8G, GOLGA8K, GOLGA8O, GOLGA8T, GTF2IP12, GTF2IP20, GTSF1L, H1-7, H1-9P, HLA-F, HMGB4, HNRNPLP2, HOMER2P1, HOMER2P2, HSFY1P1, HSFY2, HSPA1L, IQCF4P, ISG20L2, KIF2B,
KLHL10, LELP1, LMNTD2, LOXHD1, LPIN1, LRRC37A11P, LRRC37A6P, LRRC74A, LRTM3, MARCHF10, MEX3B, MROH2B, MROH5, MROH7, MS4A14, MTRNR2L11, MYH7B, NEFHP1, NPIPB4, NPIPB6, NSUN4, NT5C1B, NT5DC4, NUPR2, ODF1,
ODF2, OR11K1P, OR2H1, OR7E101P, OR7E156P, OXCT2, PCSK4, PGK2, PHF7, PLCZ1, POTED, PPP1R2C, PRM1, PRM2, PRM3, PRNT, PROCA1, PRR30, PRSS37, PRSS58, RAD21L1, RGPD3, RGS22, RNASE11, RNASEH1P2,
RNF133, RNF148, RNF151, RP11-100G15.12, RP11-1023L17.2, RP11-104H15.12, RP11-114H24.2, RP11-1379J22.7, RP11-160C18.2, RP11-244K5.6, RP11-249L12.1, RP11-24M17.5, RP11-266L9.3, RP11-294C11.11, RP11-360D2.1, RP11-384K6.6, RP11-402G3.5, RP11-403F21.4, RP11-404K5.2, RP11-457D20.2, RP11-483E23.2, RP11-486O13.5, RP11-526D8.7, RP11-527L4.9, RP11-566K19.5,
RP11-578F21.4, RP11-613H2.1, RP11-632K20.6, RP11-727F15.14, RP11-798K23.3, RP11-823P9.3, RP11-848G14.5, RP11-91K8.4, RP11-974F13.5, RP11-98J23.1, RP13-254B10.1, RP4-816N1.8, RP5-860F19.8, RTP5, SEPTIN4, SH3GL3, SLC35G6, SLC6A10P, SLFNL1, SMCP, SMKR1, SORBS3, SOX30, SPACA4, SPAM1,
SPANXN1, SPANXN2, SPANXN5, SPATA12, SPATA3, SPATA31A1, SPATA31A3, SPATA31A5, SPATA31C1, SPATA31C2, SPATA31D1, SPATA31D3, SPATA31D4, SPATA31D5P, SPATA31E1, SPATA31F1, SPATA31F2P, SPATA32, SPATC1, SPEM1, SPEM2, SPMIP4, SPPL2C, SPZ1, SRRM5,
STPG3, SUMO1P1, TBATA, TBC1D26, TBC1D28, TBC1D29P, TBC1D3, TBC1D3B, TBC1D3F, TBC1D3G, TBC1D3P1, TBC1D3P2, TCP11, TEKT5, TEX38, TEX55, TEX56P, TMCO5A, TMCO5B, TMEM191A, TMEM191B, TMEM191C, TMEM31, TMPRSS4, TNP1,
TNP2, TPD52L3, TPPP2, TRIM17, TRIM42, TRMT5, TSKS, TSPAN16, TSSK1B, TSSK3, TSSK6, TTLL6, TTLL8, TXNDC2, U51561.1, UBE2U, UBL4B, UBQLN3, UBQLNL, VN1R32P, ZDHHC19, ZMYND15, ZNF513, ZSWIM9
